GO term: acyltransferase activity, acyl groups converted into alkyl on transfer
Species: Nakaseomyces glabratus CBS 138
Database: Gene Ontology annotations
Description: Catalysis of the transfer of an acyl group from one compound (donor) to another (acceptor), with the acyl group being converted into alkyl on transfer.
Identifier: GO:0046912
Synonyms: acyltransferase, acyl groups converted into alkyl on transfer; transferase activity, transferring acyl groups, acyl groups converted into alkyl on transfer
Parent terms: is a acyltransferase activity
Child terms with annotated genes: hydroxymethylglutaryl-CoA synthase activity (1)
Aspect: molecular function
Evidence codes: IEA electronic annotation

Genes annotated directly: enables, IEA (7):
CAGL0B03663g, CAGL0G04741g, CAGL0G06732g, CAGL0J06402g, CAGL0L09086g, CIT1, LYS21

Further genes annotated to more specific terms (1):
- ERG13 (hydroxymethylglutaryl-CoA synthase)
